Organism: Homo sapiens
Source: Enrichr library CellMarker Augmented 2021
Set type: marker genes of a cell type
Resource: http://biocc.hrbmu.edu.cn/CellMarker/

Genes (100):
COL16A1, FBN1, NTM, CLEC14A, MXRA5, PTN, CDH11, THY1, ADGRA2, DCN, OLFML3, CXCL12, COL6A2, POSTN, ADAM33, ADGRL4, FIBIN, ADAMTS5, COL1A2, C1QTNF5, PCDH18, DCHS1, PAMR1, CACNA1C, AEBP1,
MRGPRF, COL11A1, AQP1, EDNRA, ISLR, DPT, COL6A3, FMOD, FBLN2, PODN, MXRA8, SSC5D, EMILIN1, BGN, DDR2, MEDAG, HSPB6, LUM, MMP2, ELN, SPARC, EFEMP2, COL5A1, LDB2, ADAMTS12,
OLFML2B, CD248, COL6A1, C1S, LRRC32, COL4A1, SOD3, SGCD, COL4A2, PDGFRA, SERPING1, TEK, COL15A1, CALD1, CRYAB, FBXL7, DAAM2, VCAM1, MYL9, PRRX1, HSPB2, COL3A1, FAP, C1R, LMOD1,
MFAP4, COL1A1, TNS1, ADAMTS2, ZCCHC24, TAGLN, FRZB, ANGPTL2, PDGFRB, COL14A1, LAMA2, NID2, RASL12, PCOLCE, ACTA2, HTRA3, LRP1, HSPB7, COL5A3, ADAMTSL1, THBS2, DKK3, COL5A2, NID1, ENPP2

Set: Vascular Smooth Muscle cell:Embryonic Stem Cell
